Organism: Danio rerio
Source: Alliance of Genome Resources disease annotations
Evidence codes: IEA electronic annotation

Associated genes (1):
- ighmbp2 (immunoglobulin mu DNA binding protein 2): implicated via orthology, IEA based on IGHMBP2 (Hsa), Ighmbp2 (Mmu)

Disease: autosomal recessive distal hereditary motor neuronopathy 1
A spinal muscular atrophy characterized by autosomal recessive inheritance of severe respiratory distress resulting from diaphragmatic paralysis that predominantly involves the upper limbs and distal muscles that has material basis in homozygous or compound heterozygous mutation in the IGHMBP2 gene on chromosome 11q13.
Identifier: DOID:0111064
Synonyms: autosomal recessive distal spinal muscular atrophy 1; autosomal recessive spinal muscular atrophy with respiratory distress; DHMN6; diaphragmatic spinal muscular atrophy; distal hereditary motor neuronopathy, autosomal recessive 1; distal hereditary motor neuronopathy, Harding type VI
Parent terms: is a autosomal recessive distal hereditary motor neuronopathy; is a newborn respiratory distress syndrome
